Organism: Drosophila melanogaster
Source: Gene Ontology annotations
Aspect: molecular function
Evidence codes: IBA biological aspect of ancestor; IEA electronic annotation; IMP mutant phenotype

Genes annotated directly (2):
- Ntan1 (N-terminal amidohydrolase 1): enables, IMP PMID:30002129; IEA; IBA
- tun (tungus): enables, IEA

GO term: protein-N-terminal asparagine amidohydrolase activity
Catalysis of the reaction: N-terminal L-asparaginyl-[protein] + H+ + H2O = N-terminal L-aspartyl-[protein] + NH4+. This reaction is the deamidation of an N-terminal asparagine residue in a peptide or protein.
Identifier: GO:0008418
Parent terms: is a protein asparagine deamidase activity
